Organism: Mus musculus
Source: Gene Ontology annotations
Aspect: biological process
Evidence codes: IMP mutant phenotype; ISO sequence orthology

Genes annotated directly (3):
- Dnajc19 (DnaJ heat shock protein family (Hsp40) member C19): involved in, IMP PMID:24856930
- Grpel2 (GrpE-like 2, mitochondrial): involved in, ISO
- Phb2 (prohibitin 2): involved in, IMP PMID:24856930

Further genes annotated to more specific terms (2):
Spata18, Tafazzin

GO term: regulation of cardiolipin metabolic process
Any process that modulates the frequency, rate or extent of cardiolipin metabolic process.
Identifier: GO:1900208
Synonyms: regulation of cardiolipin metabolism
Parent terms: is a regulation of phospholipid metabolic process
Regulates: regulates cardiolipin metabolic process
Child terms with annotated genes: positive regulation of cardiolipin metabolic process (2)
